# ABC-type oligopeptide transporter activity

Organism: Xenopus laevis
Source: Gene Ontology annotations
Aspect: molecular function
Evidence codes: IEA electronic annotation

Catalysis of the reaction: ATP + H2O + oligopeptide(out) = ADP + phosphate + oligopeptide(in).

Genes annotated directly (1):
- abcb9.L (ATP binding cassette subfamily B member 9 L homeolog): enables, IEA

Identifier: GO:0015421
Synonyms: ABC-type oligopeptide transporter; ATP-dependent oligopeptide transmembrane transporter activity
Parent terms: is a oligopeptide transmembrane transporter activity; is a ABC-type transporter activity
